Organism: Homo sapiens
Source: DisGeNET, curated associations
Class: Disease or Syndrome

Associated genes (4):
- APOA1 (apolipoprotein A1): score 0.30; CTD; 1 papers
- CETP (cholesteryl ester transfer protein): score 0.30; CTD; 1 papers
- FTO (FTO alpha-ketoglutarate dependent dioxygenase): score 0.30; CTD; 1 papers
- APOA5 (apolipoprotein A5): score 0.30; CTD; 1 papers

Disease: Adolescent Obesity
UMLS: C4317171
